Pyridoxine-dependent epilepsy
Homo sapiens, Enrichr library Rare Diseases GeneRIF Gene Lists

Set type: genes associated with a disease
Resource: https://www.ncbi.nlm.nih.gov/gene/about-generif

Genes (11):
- ALDH7A1 (aldehyde dehydrogenase 7 family member A1)
- KCNQ2 (potassium voltage-gated channel subfamily Q member 2)
- PCDH19 (protocadherin 19)
- PDXK (pyridoxal kinase)
- PLPBP (pyridoxal phosphate binding protein)
- PNPO (pyridoxamine 5'-phosphate oxidase)
- SCN1A (sodium voltage-gated channel alpha subunit 1)
- SCN2A (sodium voltage-gated channel alpha subunit 2)
- SCN8A (sodium voltage-gated channel alpha subunit 8)
- SLC9A6 (solute carrier family 9 member A6)
- STXBP1 (syntaxin binding protein 1)
